Organism: Homo sapiens
Source: Harmonizome dataset GO Biological Process Annotations 2015
Set type: biological process

Genes (2):
USPL1, ZPR1

Set: cajal body organization
A process that is carried out at the cellular level which results in the assembly, arrangement of constituent parts, or disassembly of Cajal bodies, nuclear bodies that appear ultrastructurally as a tangle of coiled, electron-dense threads roughly 0.5 micrometers in diameter and are enriched in ribonucleoproteins, and certain general RNA polymerase II transcription factors. (Gene Ontology, GO_0030576)
Link: http://amigo.geneontology.org/amigo/term/GO:0030576
